# GTF2I (general transcription factor IIi)

Organism: Homo sapiens
Source: ChEA3 tissue library, innate immunity
Content: genes co-expressed with the factor in samples of this tissue

Co-expressed genes (300):
XPO1, SMARCC1, CSNK2A1, SUPT16H, HNRNPU, CKAP5, CAND1, TOPBP1, CAPRIN1, SMC2, KPNB1, USP13, NSD2, HNRNPA1, ACACA, PRKDC, SUDS3, SSRP1, MLEC, CTCF, ADNP, RAD21, BAZ1B, RPL7L1, XPOT,
TPR, MGAT3, THNSL1, SMC1A, EIF4G2, SNRNP200, PARP1, CFAP97, SRSF1, TASOR, BIVM-ERCC5, ELOVL6, MBTD1, VIRMA, CHD4, NNT, DROSHA, SMARCAD1, EIF4B, GLRB, RPRD1A, STAU2, IPO9, ZNF664, RAPGEF5,
IREB2, NKAIN2, AKAP1, LARP1, NUCKS1, ZHX1, MYO6, CBX3, HNRNPR, KDM3B, LRP8, POLR2B, G3BP2, MTREX, COPG2, DCAF7, DNM1L, HP1BP3, IPO5, TOMM20, NPEPPS, PPM1E, PABPC1, CBX5, SET,
CNOT6, TOP2B, DENR, DCAF17, ANKRD17, CIT, BPNT2, MBTPS1, ATXN7L3B, NSD1, GPAM, PANK1, ANKIB1, ALKBH8, MFAP3L, AKAP11, GSE1, LIG3, NONO, PTPN11, SHISA7, CSDE1, HMGB1, ARHGAP19, SACS,
DDX42, TNPO1, NF1, IPO8, CCP110, FBXO45, HAUS6, OXCT1, FAM20B, NR2C2, SDK2, SERBP1, ACLY, BMPR1A, UBA2, NDC1, TCF12, LDHB, TCF20, TRRAP, ANO4, CHML, FBXW8, HLTF, ZMYM4,
ANP32A, ANP32E, RANBP6, SMARCA2, EEF1A1, DAAM1, UPF2, RPRD2, NARS1, EPRS1, AKAP9, TRIM44, ATRNL1, KLHDC10, FBXW2, TMED8, WDR82, PTPRS, ODF2, CBX2, INCENP, HNRNPD, PCMTD2, RAB40B, EIF4G3,
CANX, ZMYM3, HNRNPA2B1, TSLIG3B, HECTD4, STMN1, ZNF217, CEP97, PUM2, AARS1, ZNHIT6, DENND5B, ZKSCAN1, TRUB1, SNAPC3, DDX17, ADGRA3, CENPV, CHD8, PCBP2, TNPO2, GPHN, MATR3, MRTFB, PAICS,
PFKM, SLC25A23, ZFP90, RFC1, PKP4, ZNF146, SSX2IP, UNC119B, CHAMP1, PDS5A, CENPF, CUL4B, SMC3, MDC1, PARG, ATP2B4, UBE4B, HIPK1, INSM1, QSER1, SLC39A10, CLASP1, PPP2R5E, KLHL4, ZNF607,
ADAM22, KIAA1143, TAF1, ILDR2, UBFD1, DPY19L4, HMGCR, GPSM2, HACD3, HERC2, LIX1L, WDR41, MDN1, HEATR1, TMEM231, HNRNPA3, DIPK1C, SMARCA4, LANCL1, DPY19L3, PKM, STRBP, WASF1, LARS1, TMX3,
SEPTIN11, SEPTIN2, DHX40, FOXP2, MSI2, RP4-657E11.10, LUC7L2, KCTD3, ZFP1, YWHAZ, RBMX, DHX9, PEX1, HSPD1, ARHGAP5, TIGD4, DDHD2, GPATCH11, MTCL2, PTGES3, CASP8AP2, NSD3, IMPACT, PHF6, XRCC5,
DYNC2H1, PRRC2B, ADORA1, AC011043.1, SIN3A, PDS5B, TRMT11, PRICKLE1, KDM1A, SETD2, EML5, PIP4K2B, KCNQ3, PTCH1, ILF3, HNRNPUL1, BCLAF1, RNF20, PHF14, EEF2, KAT6B, VKORC1L1, C2CD5, AFF3, TPM2,
NUDT21, TP53BP1, MSL1, TM9SF3, SMARCC2, DDX6, HDAC2, CDK14, USP1, BOD1L1, CCDC14, ZNF770, DCTN5, SEC63, SOCS7, TAOK1, PCNX4, CDK2AP1, ZNF512B, CEP78, PGK1, ELAPOR2, HSP90AB1, EXOC5, B4GALNT1
